# Early-Stage Lung Adenocarcinoma

Organism: Homo sapiens
Source: miEAA, HMDD precursor

microRNAs (2):
hsa-mir-34b, hsa-mir-34c
